# CDK9

Organism: Homo sapiens
Source: miEAA, miRTarBase mature

microRNAs (53):
hsa-miR-4282, hsa-miR-26b-5p, hsa-miR-1825, hsa-miR-3613-3p, hsa-miR-5695, hsa-miR-660-3p, hsa-miR-1281, hsa-miR-519e-5p, hsa-miR-4465, hsa-miR-874-3p, hsa-miR-6840-3p, hsa-miR-4667-3p, hsa-miR-4695-3p, hsa-miR-191-5p, hsa-miR-1304-3p, hsa-miR-4772-3p, hsa-miR-550b-3p, hsa-miR-7846-3p, hsa-miR-1-3p, hsa-miR-5694, hsa-miR-6086, hsa-miR-4290, hsa-miR-658, hsa-miR-519d-5p, hsa-miR-6778-3p,
hsa-miR-199a-5p, hsa-miR-6848-3p, hsa-miR-6516-5p, hsa-miR-16-5p, hsa-miR-3663-5p, hsa-miR-199b-5p, hsa-miR-1297, hsa-miR-6827-3p, hsa-miR-92a-3p, hsa-miR-3157-5p, hsa-miR-371b-3p, hsa-miR-8080, hsa-miR-6807-5p, hsa-miR-6843-3p, hsa-miR-3925-3p, hsa-miR-377-5p, hsa-miR-193b-3p, hsa-miR-4485-5p, hsa-miR-6890-3p, hsa-miR-6787-3p, hsa-miR-26a-5p, hsa-miR-6736-3p, hsa-miR-515-5p, hsa-miR-5000-5p, hsa-miR-340-3p,
hsa-miR-455-3p, hsa-miR-4691-3p, hsa-miR-6895-3p
